Organism: Rattus norvegicus
Source: Alliance of Genome Resources disease annotations
Evidence codes: IEA electronic annotation

Associated genes (1):
- Camk2a (calcium/calmodulin-dependent protein kinase II alpha): implicated via orthology, IEA based on CAMK2A (Hsa)

Disease: autosomal recessive intellectual developmental disorder 63
An autosomal recessive intellectual developmental disorder that has material basis in homozygous mutation in the CAMK2A gene on chromosome 5q32.
Identifier: DOID:0081224
Synonyms: INTELLECTUAL DISABILITY, AUTOSOMAL RECESSIVE 63; mental retardation, autosomal recessive 63; MRT63
Parent terms: is a autosomal recessive intellectual developmental disorder
